Phenotype: sensillum campaniformium of anterior crossvein
Species: Drosophila melanogaster
Database: FlyBase phenotype annotations (phenotypic class, or the anatomical structure affected)

Genes whose perturbation gives this phenotype (1):
- sc (scute): sc<10-1> PMID:7768184
